# Ebv Viremia

Organism: Homo sapiens
Source: Harmonizome dataset DisGeNET Gene-Disease Associations
Set type: disease
Association: gene-disease associations curated from genetic association studies
Measurement: genetic association by data aggregation from genome-wide association and other genetic association studies

Genes (7):
CD27, NCR3, PIK3CA, PIK3CB, PIK3CD, PIK3CG, TNFAIP3

Link: https://www.disgenet.org/browser/0/1/0/C1701919
